Organism: Homo sapiens
Source: miEAA, miRTarBase mature

microRNAs (2):
hsa-miR-186-5p, hsa-miR-425-5p

microRNA set: ZNF700
